Organism: Saccharomyces cerevisiae S288C
Source: Gene Ontology annotations
Aspect: biological process
Evidence codes: IEA electronic annotation; IGI genetic interaction

Genes annotated directly (3):
- GLK1 (glucokinase): involved in, IGI with HXK1 PMID:6300872; IGI with HXK2 PMID:6300872
- HXK1 (hexokinase 1): involved in, IGI with GLK1 PMID:6300872; IGI with HXK2 PMID:6300872; IEA
- HXK2 (hexokinase 2): involved in, IGI with GLK1 PMID:6300872; IGI with HXK1 PMID:6300872; IEA

GO term: D-glucose import across plasma membrane
The directed movement of D-glucose from outside of a cell, across the plasma membrane and into the cytosol.
Identifier: GO:0098708
Synonyms: glucose import across plasma membrane; glucose import into cell
Parent terms: is a hexose import across plasma membrane; is a D-glucose transmembrane transport
